Organism: Xenopus laevis
Source: Gene Ontology annotations
Aspect: molecular function
Evidence codes: IEA electronic annotation; ISS sequence or structural similarity

Genes annotated directly (1):
- acsbg2.L (acyl-CoA synthetase bubblegum family member 2 L homeolog): enables, IEA; ISS

Genes annotated directly: enables, IEA (15):
slc27a2.L acsl4.S acsbg2.S acsl4.L slc27a2.S slc27a4.L acsl6.L acsl1.S acsl5.L slc27a4.S slc27a6.L acsl1.L acsl3.S acsl3.L acsbg1.L

GO term: long-chain fatty acid-CoA ligase activity
Catalysis of the reaction: a long-chain fatty acid + ATP + CoA = a long-chain fatty acyl-CoA + AMP + diphosphate. A long-chain fatty acid has an aliphatic tail containing 13 to 22 carbons.
Identifier: GO:0004467
Synonyms: long-chain acyl-CoA synthetase activity; long-chain-fatty-acid-CoA ligase activity; long-chain-fatty-acyl-CoA synthetase activity
Parent terms: is a fatty acid-CoA ligase activity
Child terms with annotated genes: arachidonate-CoA ligase activity (8)
